Organism: Homo sapiens
Source: miEAA, GO Annotations indirect mature

microRNAs (16):
- hsa-miR-1-3p
- hsa-miR-193b-3p
- hsa-miR-222-3p
- hsa-miR-3176
- hsa-miR-3190-5p
- hsa-miR-3922-3p
- hsa-miR-4726-3p
- hsa-miR-4743-5p
- hsa-miR-548ae-3p
- hsa-miR-548ah-3p
- hsa-miR-548aj-3p
- hsa-miR-548am-3p
- hsa-miR-548aq-3p
- hsa-miR-548j-3p
- hsa-miR-548x-3p
- hsa-miR-5582-3p

microRNA set: malate transmembrane transport (GO:0071423)
